Organism: Bos taurus
Source: Gene Ontology annotations
Aspect: molecular function
Evidence codes: IEA electronic annotation; ISS sequence or structural similarity

Genes annotated directly (4):
- NPFF: enables, IEA
- NPS: enables, IEA; ISS
- NPVF: enables, IEA
- NPY: enables, IEA

Further genes annotated to more specific terms (25):
- VGF (VGF nerve growth factor inducible)
- HCRT
- AVP (arginine vasopressin)
- PYY2 (seminalplasmin)
- ADCYAP1 (adenylate cyclase activating polypeptide 1)
- GAL (galanin and GMAP prepropeptide)
- CARTPT (CART prepropeptide)
- NPPA (natriuretic peptide A)
- NMB (neuromedin B)
- AGRP
- CORT (cortistatin)
- VIP (vasoactive intestinal peptide)
- UCN2 (urocortin 2)
- SPX (spexin hormone)
- QRFP (pyroglutamylated RFamide peptide)
- GRP (gastrin releasing peptide)
- UCN3 (urocortin 3)
- ASIP (agouti signaling protein)
- PRLH (prolactin releasing hormone)
- GHRH (growth hormone releasing hormone)
- PPY (pancreatic polypeptide)
- CCK (cholecystokinin)
- NTS (neurotensin)
- PYY (peptide YY)
- OXT (oxytocin/neurophysin I prepropeptide)

GO term: neuropeptide activity
The receptor ligand activity of any polypeptide expressed in, and secreted from a neuron.
Identifier: GO:0160041
Parent terms: is a receptor ligand activity
Child terms with annotated genes: neuropeptide hormone activity (27)
